Disease: pancreatic carcinoma
Species: Caenorhabditis elegans
Database: Alliance of Genome Resources disease annotations
Description: A pancreas cancer that derives from epithelial cells located in the exocrine pancreas.
Identifier: DOID:4905
Synonyms: carcinoma of pancreas; exocrine pancreas carcinoma; pancreatic acinar carcinoma
Parent terms: is a malignant exocrine pancreas neoplasm; is a carcinoma
Child terms with annotated genes: pancreatic ductal carcinoma (87); pancreatic adenocarcinoma (38); pancreatic solid pseudopapillary carcinoma (1)
Evidence codes: IEA electronic annotation

Associated genes (9):
- let-418 (Protein let-418): marker via orthology, IEA based on Chd3 (Rno)
- hrpa-1 (Heterogeneous nuclear ribonucleoprotein A1): marker via orthology, IEA based on Hnrnpa2b1 (Rno)
- lin-45 (Raf homolog serine/threonine-protein kinase): marker via orthology, IEA based on Raf1 (Rno)
- chd-3 (Chromodomain-helicase-DNA-binding protein 3 homolog): marker via orthology, IEA based on Chd3 (Rno)
- ver-4 (Tyrosine-protein kinase receptor ver-4): implicated via orthology, IEA based on KDR (Hsa)
- ver-3 (Tyrosine-protein kinase receptor ver-3): implicated via orthology, IEA based on KDR (Hsa)
- cki-2 (Cyclin-dependent kinase inhibitor domain-containing protein): marker via orthology, IEA based on CDKN1A (Hsa)
- ver-1 (Protein ver-1): implicated via orthology, IEA based on KDR (Hsa)
- let-60 (Ras protein let-60): implicated via orthology, IEA based on Kras (Mmu)

Further genes annotated to more specific terms (93):
ckr-2 nhr-152 txdc-12.2 Y45G12C.3 ZK1290.5 rac-2 tag-68 crt-1 aap-1 mcm-7 nhr-136 nhr-147 nhr-221 F11E6.8 toe-1 vab-3 cnp-2 nhr-206 ral-1 nhr-173 srp-8 jnk-1 nhr-116 zmp-5 rlbp-1
daf-1 src-2 gst-41 ifd-2 spat-3 got-1.2 nex-2 cye-1 try-1 fubl-3 nhr-209 nhr-168 nhr-208 adm-2 pld-1 sma-4 nhr-148 sma-6 nhr-207 jhdm-1 sex-1 nhr-129 acn-1 hda-3 nhr-60
src-1 txdc-12.1 hsp-1 akt-1 gst-1 iff-1 ndk-1 vhl-1 daf-4 ckr-1 daf-2 agt-1 fubl-2 rme-2 gst-25 let-756 mek-2 gst-23 nhr-36 akt-2 cdk-4 nhr-149 nhr-154 F56A4.3 fubl-4
gst-10 hda-1 F09B9.5 K03B8.6 dep-1 cec-1 iff-2 sma-2 cyd-1 lad-2 F56A4.4 Y46B2A.3 nhr-93 nhr-141 mpk-1 age-1 spe-54 fubl-1
